Aspergillus tubingensis CBS 134.48: curated Gene Ontology annotations
Source: UniProt-GOA
Evidence codes: ISS sequence or structural similarity

mitochondrial inner membrane (cellular component, GO:0005743)
- cob (Cytochrome b): located in, ISS
